GO term: alpha-1,4-glucan glucosyltransferase (NDP-glucose donor) activity
Species: Schizosaccharomyces pombe
Database: Gene Ontology annotations
Description: Catalysis of the reaction: [(1->4)-alpha-D-glucosyl](n) + an NDP-alpha-D-glucose = [(1->4)-alpha-D-glucosyl](n+1) + a ribonucleoside 5'-diphosphate + H+, where NDP is ADP or UDP.
Identifier: GO:0033840
Parent terms: is a glucosyltransferase activity
Aspect: molecular function
Evidence codes: IBA biological aspect of ancestor; IMP mutant phenotype

Genes annotated directly (1):
- mok14 (spore wall alpha-1,4-glucan synthase, meiotic Mok14): enables, IMP (part of ascospore wall biogenesis) PMID:16420355; IBA
